# ZNF665 (zinc finger protein 665)

Organism: Homo sapiens
Source: ChEA3 tissue library, pancreas
Content: genes co-expressed with the factor in samples of this tissue

Co-expressed genes (300):
NANOG, ZNF383, ZNF556, TSPAN10, TMEM266, LRRC57, ZNF713, C2orf92, TCF23, MRPS17P1, ZNF891, AC073065.3, CFAP74, ZBTB8B, ZBTB8A, CFAP97D1, ZNF793, C5AR2, IGHVII-30-43, FAM227A, CRX, ADGRD2, MORN3, FCAR, RP11-111M22.2,
CA5A, TRIM73, SAG, OR7D2, ZNF527, PDE6A, CCL16, HINFP, AP4S1, HYKK, MYCBPAP, CYP4F8, ZNF70, RPS6KA5, KCNG4, KIF6, CEACAM22P, KCTD19, USHBP1, PPP5D1P, CYP1A2, ZNF506, SLC52A1, ODF2L, DNAAF1,
HAMP, ZNF26, FAM221A, DRAXIN, IL12RB1, CATSPERG, IDO2, ATP1A4, CTC-281F24.3, ZNF101, GABPB2, CCDC122, C4orf36, CHST12, SFXN2, ZNF8, HERC2P8, CATSPER2, CCDC30, RILPL1, PAAF1, ZNF814, AC156455.2, PCDHGA6, OPHN1,
PSPN, SCAND2P, PLEKHD1, ZNF829, CRYBB2P1, SPN, NPFFR1, MPV17L, TSEN2, GTF2IRD2, COLEC12, SLC35E3, BORCS8, ZC3H12D, HERC2P5, DRC8, TMEM116, RAD51D, TAF8, NOPCHAP1, NIBAN3, SPATA33, RP11-307A17.2, DFFB, ZNF347,
TSLIG3C, PCBD2, STRC, RPAP2, GYG2P1, SLC26A8, TMEM212, SLC25A45, ZNF765, XPNPEP3, SEPTIN7P2, CTD-2521M24.4, AF111168.1, PRSS27, YWHAQP5, BCAS4, ASB3, RNFT2, GK5, PCDHGA8, GSG1, FBXW12, ARSG, ZNF37BP, SLC2A11,
MYLK3, XKR9, ASPA, RP11-229P13.2, RP11-286N22.8, ABHD1, KIAA1328, ASTN2, EFHC1, PINLYP, PIGL, PDZD7, ZNF716, ZNF19, C2orf81, ZNF169, ZNF611, TMEM45A, EFCAB11, USP8, C1orf167, KPNA5, AMD1P4, ZNF791, NUBPL,
MIPOL1, ADIPOQ, TRPV3, RPLP0P2, LINC02210, CICP27, ZNF382, CASP16P, GOLGA2P5, HLA-DQA1, AC017081.1, AC017081.3, DMAC2L, ASB18, RP11-583F2.1, FBXW10, ACSF3, SULT1B1, FAM228B, CSPG4P12, GTF2IP7, RP11-551L14.4, MYO15A, BLOC1S6, FRK,
ZNF7, TBC1D8B, POU5F2, IZUMO2, GPALPP1, SLC1A6, SFT2D2, AC004813.1, SPRYD4, TNFRSF9, PABIR3, AC110926.4, PXMP4, ADAM32, PRSS40A, SYNPO2L, HTN1, TCEANC2, MORC4, SLC36A2, SLC13A4, TIMM23B, ZNF674, NMNAT1, HELB,
GRM6, OPA3, AGO3, ORC4, CEP89, RYR3, LDHAL6CP, INTU, CCDC27, CYSLTR1, C12orf76, ABCB9, CLK3, MAPKAPK5, ZNF557, ZNF471, DAND5, SLC51A, GPR82, EFCAB6, GNRHR2, TRMT9B, NEK5, TMEM192, INPP5B,
WDR93, TMEM78, ADAMTSL3, SIGLEC10, MAS1, CFAP69, SLC9A4, AL136097.1, FAM241A, TMEM182, MRNIP, LRRC2, CFLAR, ZNF785, ACBD7, LYPD5, SLC60A2, PEAK1, NRDE2, TTC16, FSIP2, C3orf62, AC073333.1, P2RX7, ZNF273,
CACNB4, GLIPR1L2, RNF222, ZNF385C, WDPCP, LASP1NB, ZNF605, YIPF4, EPB41L4A, FBXO15, ACOT11, NUPR1, STARD9, XKR5, ZBTB25, ZC3H8, RNF115, ZNF233, WNT9B, ALOX12P2, CDKL5, TMEM52B, METTL2B, LRRC74B, RHBG,
RASEF, CNKSR3, HEMK1, WFDC1, PTCHD1, ADRA1A, EPPIN, LRIG2, SPATA21, PLA2G2C, ZNF788P, ATP9B, CHRNA7, SRARP, HERC2P9, CCDC169, SLC24A4, LA16C-431H6.6, IZUMO1, CTCFL, CCDC90B, KLHL33, PEX26, CTC-539A10.7, STMND1
